Organism: Homo sapiens
Source: Gene Ontology annotations
Aspect: biological process
Evidence codes: IEA electronic annotation; TAS traceable author statement

Genes annotated directly (4):
- SLC6A12 (solute carrier family 6 member 12): involved in, TAS
- SLC6A11 (solute carrier family 6 member 11): involved in, TAS
- SLC6A13 (solute carrier family 6 member 13): involved in, TAS
- SLC6A1 (solute carrier family 6 member 1): involved in, TAS; IEA

GO term: gamma-aminobutyric acid reuptake
The uptake of gamma-aminobutyric acid (GABA, 4-aminobutyrate) by neurons or glial cells. This process leads to inactivation and recycling of neurotransmitters.
Identifier: GO:0051936
Synonyms: GABA reuptake; gamma-aminobutyric acid uptake involved in synaptic transmission
Parent terms: is a gamma-aminobutyric acid transport; is a amino acid neurotransmitter reuptake
